Organism: Homo sapiens
Source: Enrichr library Tabula Sapiens
Set type: marker genes of a cell type
Resource: https://tabula-sapiens-portal.ds.czbiohub.org/

Genes (100):
- ACTG1 (actin gamma 1)
- AGR2 (anterior gradient 2, protein disulphide isomerase family member)
- ALB (albumin)
- AMBP (alpha-1-microglobulin/bikunin precursor)
- ANXA4 (annexin A4)
- APOB (apolipoprotein B)
- B2M (beta-2-microglobulin)
- C3 (complement C3)
- CD24 (CD24 molecule)
- CITED4 (Cbp/p300 interacting transactivator with ED-rich tail 4)
- CLU (clusterin)
- COX4I1 (cytochrome c oxidase subunit 4I1)
- DEFB1 (defensin beta 1)
- DSTN (destrin, actin depolymerizing factor)
- EEF1A1 (eukaryotic translation elongation factor 1 alpha 1)
- EIF1 (eukaryotic translation initiation factor 1)
- FGA (fibrinogen alpha chain)
- FGB (fibrinogen beta chain)
- FOS (Fos proto-oncogene, AP-1 transcription factor subunit)
- FTH1 (ferritin heavy chain 1)
- FTL (ferritin light chain)
- GAPDH (glyceraldehyde-3-phosphate dehydrogenase)
- GPX2 (glutathione peroxidase 2)
- HSP90AA1 (heat shock protein 90 alpha family class A member 1)
- HSP90AB1 (heat shock protein 90 alpha family class B member 1)
- JUN (Jun proto-oncogene, AP-1 transcription factor subunit)
- KRT18 (keratin 18)
- KRT19 (keratin 19)
- KRT7 (keratin 7)
- KRT8 (keratin 8)
- LCN2 (lipocalin 2)
- LGALS4 (galectin 4)
- MT-ATP6 (mitochondrially encoded ATP synthase 6)
- MT-CO1 (mitochondrially encoded cytochrome c oxidase I)
- MT-CO2 (mitochondrially encoded cytochrome c oxidase II)
- MT-CO3 (mitochondrially encoded cytochrome c oxidase III)
- MT-CYB (mitochondrially encoded cytochrome b)
- MT-ND1 (mitochondrially encoded NADH dehydrogenase 1)
- MT-ND2 (mitochondrially encoded NADH dehydrogenase 2)
- MT-ND3 (mitochondrially encoded NADH dehydrogenase 3)
- MT-ND4 (mitochondrially encoded NADH dehydrogenase 4)
- MUC5B (mucin 5B, oligomeric mucus/gel-forming)
- NACA (nascent polypeptide associated complex subunit alpha)
- PTMA (prothymosin alpha)
- RACK1 (receptor for activated C kinase 1)
- RPL10A (ribosomal protein L10a)
- RPL11 (ribosomal protein L11)
- RPL12 (ribosomal protein L12)
- RPL13A (ribosomal protein L13a)
- RPL14 (ribosomal protein L14)
- RPL15 (ribosomal protein L15)
- RPL18 (ribosomal protein L18)
- RPL18A (ribosomal protein L18a)
- RPL19 (ribosomal protein L19)
- RPL28 (ribosomal protein L28)
- RPL29 (ribosomal protein L29)
- RPL3 (ribosomal protein L3)
- RPL30 (ribosomal protein L30)
- RPL32 (ribosomal protein L32)
- RPL34 (ribosomal protein L34)
- RPL35 (ribosomal protein L35)
- RPL35A (ribosomal protein L35a)
- RPL36 (ribosomal protein L36)
- RPL37 (ribosomal protein L37)
- RPL37A (ribosomal protein L37a)
- RPL39 (ribosomal protein L39)
- RPL41 (ribosomal protein L41)
- RPL6 (ribosomal protein L6)
- RPL7A (ribosomal protein L7a)
- RPL8 (ribosomal protein L8)
- RPLP1 (ribosomal protein lateral stalk subunit P1)
- RPLP2 (ribosomal protein lateral stalk subunit P2)
- RPS11 (ribosomal protein S11)
- RPS13 (ribosomal protein S13)
- RPS14 (ribosomal protein S14)
- RPS15 (ribosomal protein S15)
- RPS16 (ribosomal protein S16)
- RPS18 (ribosomal protein S18)
- RPS19 (ribosomal protein S19)
- RPS2 (ribosomal protein S2)
- RPS23 (ribosomal protein S23)
- RPS24 (ribosomal protein S24)
- RPS27 (ribosomal protein S27)
- RPS27A (ribosomal protein S27a)
- RPS28 (ribosomal protein S28)
- RPS29 (ribosomal protein S29)
- RPS3 (ribosomal protein S3)
- RPS4X (ribosomal protein S4 X-linked)
- RPS5 (ribosomal protein S5)
- RPS6 (ribosomal protein S6)
- RPS8 (ribosomal protein S8)
- RPS9 (ribosomal protein S9)
- S100A6 (S100 calcium binding protein A6)
- SERPINA1 (serpin family A member 1)
- SPINK1 (serine peptidase inhibitor Kazal type 1)
- TFF2 (trefoil factor 2)
- TM4SF4 (transmembrane 4 L six family member 4)
- TMSB10 (thymosin beta 10)
- TMSB4X (thymosin beta 4 X-linked)
- TPT1 (tumor protein, translationally-controlled 1)

Gene list: Liver-intrahepatic Cholangiocyte
